Organism: Danio rerio
Source: ZFIN single-gene phenotypes, by affected structure or process
Aspect: biological process

Genes whose perturbation gives this phenotype (1):
- dio2 (iodothyronine deiodinase 2): (delayed) dio2<lv1/lv1> ZDB-PUB-190301-9

Further genes annotated to more specific terms (87):
- zar1 (zygote arrest 1)
- dchs1b (dachsous cadherin-related 1b)
- kif5ba (kinesin family member 5B, a)
- mlh1 (mutL homolog 1, colon cancer, nonpolyposis type 2 (E. coli))
- lhcgr (luteinizing hormone/choriogonadotropin receptor)
- rbm46 (RNA binding motif protein 46)
- cdk21 (cyclin-dependent kinase 21)
- mir34a (microRNA 34a)
- brca2 (BRCA2 DNA repair associated)
- duox (dual oxidase)
- gpr101 (G protein-coupled receptor 101)
- unm_t30470
- buc (bucky ball)
- pax2a (paired box 2a)
- smad2 (SMAD family member 2)
- wwtr1 (WW domain containing transcription regulator 1)
- ptbp1a (polypyrimidine tract binding protein 1a)
- nedd8 (NEDD8 ubiquitin like modifier)
- igf1rb (insulin like growth factor 1b receptor)
- nanos3 (nanos homolog 3)
- ybx1 (Y box binding protein 1)
- ankle2 (ankyrin repeat and LEM domain containing 2)
- fshb (follicle stimulating hormone subunit beta)
- bmb (brambleberry)
- cftr (CF transmembrane conductance regulator)
- star (steroidogenic acute regulatory protein)
- rgs14a (regulator of G protein signaling 14a)
- egf (epidermal growth factor)
- sycp2 (synaptonemal complex protein 2)
- arrb2a (arrestin, beta 2a)
- pum3 (pumilio RNA-binding family member 3)
- sycp1 (synaptonemal complex protein 1)
- lepr (leptin receptor)
- ackr3b (atypical chemokine receptor 3b)
- arrb2b (arrestin, beta 2b)
- pgrmc1 (progesterone receptor membrane component 1)
- bmp15 (bone morphogenetic protein 15)
- pgrmc2 (progesterone receptor membrane component 2)
- gper1 (G protein-coupled estrogen receptor 1)
- foxp3a (forkhead box P3a)
- bmpr1bb (bone morphogenetic protein receptor type 1Bb)
- adad1 (adenosine deaminase domain containing 1 (testis-specific))
- larp6a (La ribonucleoprotein 6, translational regulator a)
- kdm2aa (lysine demethylase 2A a)
- kdm6al (lysine (K)-specific demethylase 6A, like)
- hsp90aa1.2 (heat shock protein 90 alpha family class A member 1, tandem duplicate 2)
- gh1 (growth hormone 1)
- kdm6a (lysine demethylase 6A)
- lamc1 (laminin subunit gamma 1)
- cxcr4b (C-X-C motif chemokine receptor 4b)
- bncr (bouncer)
- stm (starmaker)
- macf1a (microtubule actin crosslinking factor 1a)
- polg (polymerase (DNA directed), gamma)
- imo
- cyp11c1 (cytochrome P450, family 11, subfamily C, polypeptide 1)
- birc5b (baculoviral IAP repeat containing 5b)
- ar (androgen receptor)
- mid1ip1l (MID1 interacting protein 1, like)
- dnd1 (DND microRNA-mediated repression inhibitor 1)
- prmt5 (protein arginine methyltransferase 5)
- e2f5 (E2F transcription factor 5)
- ddx4 (DEAD-box helicase 4)
- spo11 (SPO11 initiator of meiotic double stranded breaks)
- unm_t30421
- gsdf (gonadal somatic cell derived factor)
- irag2 (inositol 1,4,5-triphosphate receptor associated 2)
- igf3 (insulin-like growth factor 3)
- lhb (luteinizing hormone subunit beta)
- pgr (progesterone receptor)
- unm_t30369
- tert (telomerase reverse transcriptase)
- ythdc2 (YTH domain containing 2)
- blm (BLM RecQ like helicase)
- amh (anti-Mullerian hormone)
- dazl (deleted in azoospermia like)
- cyp19a1a (cytochrome P450 family 19 subfamily A member 1a)
- zfyve26 (zinc finger, FYVE domain containing 26)
- inha (inhibin subunit alpha)
- hsf5 (heat shock transcription factor 5)
- henmt1 (HEN methyltransferase 1)
- dmrt1 (doublesex and mab-3 related transcription factor 1)
- ca15b (carbonic anhydrase 15b)
- vav2 (vav guanine nucleotide exchange factor 2)
- cyp11a1.2 (cytochrome P450 family 11 subfamily A member 1, tandem duplicate 2)
- cyp17a2 (cytochrome P450, family 17, subfamily A, polypeptide 2)
- fshr (follicle stimulating hormone receptor)

Phenotype: sexual reproduction
A type of reproduction that combines the genetic material of two gametes (such as a sperm or egg cell or fungal spores). The gametes have an haploid genome (with a single set of chromosomes, the product of a meiotic division) and combines with one another to produce a zygote (diploid).
Identifier: GO:0019953
Parent terms: is a reproductive process
Child terms with annotated genes: gamete generation (71); mating (1); fertilization (22); meiotic cell cycle (10)
